Organism: Homo sapiens
Source: Harmonizome dataset Pathway Commons Protein-Protein Interactions
Set type: interacting protein
Association: protein-protein associations from low-throughput or high-throughput protein-protein interaction data
Measurement: association by data aggregation

Genes (174):
ABI1 ABI2 ADRA2A ADRA2C AKT1 AKT2 AKT3 BAIAP2 BCR BRK1 BTK CACNA1A CACNA1B CACNA1C CACNA1D CACNA1E CACNA2D2 CACNB2 CACNB3 CD247 CD28 CD3G CD80 CD86 CEP43
CNTRL CPSF6 CUX1 CYFIP2 DLG1 DLG4 FCGR1A FCGR2A FCGR3A FGF1 FGF10 FGF16 FGF17 FGF18 FGF19 FGF2 FGF20 FGF22 FGF23 FGF3 FGF4 FGF5 FGF6 FGF7 FGF8
FGF9 FGFR1 FGFR1OP2 FGFR2 FGFR3 FGFR4 FYN FZD1 FZD10 FZD2 FZD3 FZD4 FZD5 FZD6 FZD7 FZD8 FZD9 GAB1 GAB2 GARNL3 GCG GCGR GNAT3 GNB1 GNB2
GNB3 GNB4 GNB5 GNG10 GNG11 GNG12 GNG2 GNG3 GNG4 GNG5 GNG7 GNG8 GNGT1 GNGT2 GPSM1 GPSM2 GRAP2 GRB2 GRK2 GRK3 GRK4 GRK5 GRK6 GRK7 IGHG1
IGHG2 IGHG3 IGHG4 IGKC IGKV1-5 IGKV4-1 IGLC1 IGLC2 IGLC3 IGLC6 ITK ITPR1 ITPR2 ITPR3 KL KLB LAT LAT2 LCK LCP2 LIN7B LRP5 LRP6 LRRFIP1 MYO18A
NCKAP1 NME2 OPN1LW OPN1MW OPN1SW OPN3 OPN5 PDC PDPK1 PLCG1 PLCG2 RAC1 RAP1GAP RGR RHO RHOA RRH SHC1 SOS1 SYK TEC TRIM24 TXK VAV1 VAV2
VAV3 WASF1 WASF2 WASF3 WNT1 WNT10A WNT10B WNT11 WNT16 WNT2 WNT2B WNT3 WNT3A WNT4 WNT5A WNT5B WNT6 WNT7A WNT7B WNT8A WNT8B WNT9A WNT9B ZMYM2

Gene set: GNG13
guanine nucleotide binding protein (G protein), gamma 13. Heterotrimeric G proteins, which consist of alpha (see MIM 139320), beta (see MIM 139380), and gamma subunits, function as signal transducers for the 7-transmembrane-helix G protein-coupled receptors. GNG13 is a gamma subunit that is expressed in taste, retinal, and neuronal tissues and plays a key role in taste transduction (Li et al., 2006 [PubMed 16473877]).[supplied by OMIM, Oct 2009] (NCBI Entrez Gene Database, 51764)
Link: http://www.ncbi.nlm.nih.gov/gene/51764
